PD227634
Homo sapiens, Probes & Drugs

Targets (7):
- BLA(TEM-2): cellular pActivity 5.24
- FFP: biochemical pActivity 5.45
- IMPA1 (inositol monophosphatase 1): biochemical pActivity 4.8
- L3MBTL1 (L3MBTL histone methyl-lysine binding protein 1): biochemical pActivity 4.55
- LMNA (lamin A/C): biochemical pActivity 4.95
- RORC (RAR related orphan receptor C): biochemical pActivity 5.85
- THRB (thyroid hormone receptor beta): biochemical pActivity 4.7
